Organism: Rattus norvegicus
Source: miEAA, GO Annotations indirect mature

microRNAs (6):
- rno-let-7a-5p
- rno-let-7d-5p
- rno-miR-145-5p
- rno-miR-190a-5p
- rno-miR-203a-3p
- rno-miR-27b-3p

microRNA set: response to isolation stress (GO:0035900)
